ATXN7L3B
Homo sapiens, miEAA, miRTarBase mature

microRNAs (118):
- hsa-let-7a-5p
- hsa-let-7b-5p
- hsa-let-7c-5p
- hsa-let-7d-5p
- hsa-let-7e-5p
- hsa-let-7f-5p
- hsa-let-7g-5p
- hsa-let-7i-5p
- hsa-miR-106a-5p
- hsa-miR-106b-5p
- hsa-miR-1226-3p
- hsa-miR-1226-5p
- hsa-miR-1249-5p
- hsa-miR-1266-5p
- hsa-miR-1283
- hsa-miR-1301-3p
- hsa-miR-130a-5p
- hsa-miR-134-5p
- hsa-miR-142-5p
- hsa-miR-15a-5p
- hsa-miR-15b-5p
- hsa-miR-16-5p
- hsa-miR-17-5p
- hsa-miR-190a-5p
- hsa-miR-190b-5p
- hsa-miR-195-5p
- hsa-miR-202-3p
- hsa-miR-2052
- hsa-miR-20a-5p
- hsa-miR-20b-5p
- hsa-miR-211-3p
- hsa-miR-23a-3p
- hsa-miR-23b-3p
- hsa-miR-23c
- hsa-miR-3118
- hsa-miR-3153
- hsa-miR-3159
- hsa-miR-3164
- hsa-miR-320a-3p
- hsa-miR-320c
- hsa-miR-329-3p
- hsa-miR-3609
- hsa-miR-3616-3p
- hsa-miR-362-3p
- hsa-miR-3671
- hsa-miR-3921
- hsa-miR-3934-3p
- hsa-miR-3941
- hsa-miR-424-5p
- hsa-miR-4270
- hsa-miR-4279
- hsa-miR-4330
- hsa-miR-4422
- hsa-miR-4436b-3p
- hsa-miR-4441
- hsa-miR-4458
- hsa-miR-4500
- hsa-miR-4501
- hsa-miR-4510
- hsa-miR-4518
- hsa-miR-4522
- hsa-miR-4530
- hsa-miR-4632-5p
- hsa-miR-4653-5p
- hsa-miR-4682
- hsa-miR-4699-3p
- hsa-miR-4721
- hsa-miR-4766-5p
- hsa-miR-4789-3p
- hsa-miR-4796-3p
- hsa-miR-484
- hsa-miR-486-3p
- hsa-miR-497-5p
- hsa-miR-505-5p
- hsa-miR-519d-3p
- hsa-miR-526b-3p
- hsa-miR-541-3p
- hsa-miR-548ah-5p
- hsa-miR-5590-3p
- hsa-miR-5681a
- hsa-miR-570-3p
- hsa-miR-582-5p
- hsa-miR-599
- hsa-miR-603
- hsa-miR-607
- hsa-miR-6127
- hsa-miR-6129
- hsa-miR-6130
- hsa-miR-6133
- hsa-miR-627-5p
- hsa-miR-634
- hsa-miR-6515-5p
- hsa-miR-6733-5p
- hsa-miR-6734-5p
- hsa-miR-6735-5p
- hsa-miR-6739-5p
- hsa-miR-6740-3p
- hsa-miR-6754-5p
- hsa-miR-6755-5p
- hsa-miR-6758-3p
- hsa-miR-6780a-3p
- hsa-miR-6783-5p
- hsa-miR-6797-5p
- hsa-miR-6820-3p
- hsa-miR-6824-5p
- hsa-miR-6827-5p
- hsa-miR-6834-5p
- hsa-miR-6835-3p
- hsa-miR-6838-5p
- hsa-miR-6873-5p
- hsa-miR-6879-5p
- hsa-miR-769-3p
- hsa-miR-7843-5p
- hsa-miR-7847-3p
- hsa-miR-8485
- hsa-miR-924
- hsa-miR-93-5p
- hsa-miR-98-5p
